Macular Degeneration
Homo sapiens, Enrichr library PhenGenI Association 2021

Set type: genes mapped to variants associated with a trait
Resource: https://www.ncbi.nlm.nih.gov/gap/phegeni

Genes (328):
AGL, RPL21P47, MIR6752, NELFE, GPR152, CDH7, ARMS2, ABCA4, APBB1IP, PAK5, C9, RPL5P7, BTBD2, SLC27A6, SPEF2, GLI3, CFHR4, AIF1, TNXB, RPS4Y1P1, TGFBR1, PILRA, NXT1, SLC35A3, RBMS3-AS3,
YOD1, CRB1, DAZAP1, ACTG1P13, LY6G5C, LRATD2, RNA5SP173, YWHAQP1, EEF1B2P2, MIR3923, RPS12P24, BTBD16, ABCA1, SHC1P1, TOMM40, APOF, PADI1, CFHR1, APOC1, CFB, SNORD48, ADD3, CFI, MTMR8, GPR108,
DCC, HMGB1P46, PLEKHA1, ROBO1, FRAT2, KRT18P21, CFH, YY1AP1, KCNT2, PLEKHB1, NPLOC4, MROH3P, PPT2-EGFL8, INAVA, REST, HMGN1P11, RNA5SP290, C2-AS1, RPL21P55, RORB, MSTO1, SCGB2A2, STMND1, MIR5580, KIF21B,
BCAS2P1, NCAM2, MIR4532, F13B, LY6G6F, HMGB1P38, DARS2, SEZ6L, RFPL4AP5, COL10A1, ERICH1, C3, PABPC1L, STAT2, SSU72P1, RPS3AP22, LINC00547, ZBTB41, MAT2B, MSH5-SAPCD1, USP27X, LINC01512, ALDH1L1-AS2, AMER1, SNHG32,
GRPEL2P2, EGFL8, MRPS11P1, CTRB1, ACAD10, ATXN1, ATP6V0A4, ADAMTS9-AS2, CFHR2, SNRPGP12, TOMM34, OBSCN, NOAZFP, APOE, GJA8, PLA2G12A, PRKAG3, MAP2, RNA5SP478, PRLR, EPB41L4A, TSPAN8, LOC284395, LOC101927119, MSN,
PRDM13, CCDC178, ADAMTS17, KLHL20, ARHGAP21, NAV3, RPL12P40, NMRK2, MBL2, SEC16B, FAM177B, RREB1, SLC9C2, ICOS, LOC102724766, RPS3AP46, SNAPC5, CETP, FUT6, SCN4A, MIR29B2, RPS27P28, RPS2P25, LIPC, MYO16,
ABRA, METTL16, RMDN2-AS1, TRMT13, GLI2, CLCN5, EDIL3, PHGDH, LINC00320, MYO18B, HCG27, MIR6833, RBBP4P6, DMBT1, MIR3126, COL4A3, CDCA7, RNF126P1, NDUFS4, DXO, RNF125, SVIL2P, SLC14A2-AS1, BRINP2, PFKFB2,
TNFRSF10A-DT, NT5DC1, ALG2, HSPD1P19, MIR4735, ANXA1, MESTP4, LOC101927650, MBP, LINC00243, FBN2, GART, LYZL2, CFAP418-AS1, SCPEP1, RNU6-16P, ZNF236, RPL3P12, ADCYAP1R1, HERPUD1, TRK-CTT1-2, OR10V7P, ASS1P9, ARL2BPP1, RPS3AP1,
LINC00305, TAS2R1, BLOC1S1-RDH5, DACH2, CSMD1, TDRP, RNF112, GRM3, HCG20, FTLP1, HNRNPDP1, PRDM1, RAD51B, SLC14A2, CNN2, CPS1, FBXO15, DUSP29, CLLU1-AS1, SNORD52, C2, ARL15, SKIC2, PRRT1, VAV2,
NAPEPLD, KLF15, RMDN2, MRRFP1, SCGB1D1, CLIC5, FLJ46066, RDH5, LINC01101, SAPCD1, NFIB, HLA-C, SLC24A5, COL8A1, SNRPEP8, RPL35P3, LOC101930120, MIR924HG, TYR, CTRB2, SNTG1, COX5BP4, VEGFA, LINC00290, TIMM21,
DAOA-AS1, TMEM134, EIF3KP3, DIS3L, DAPK3, ADAMTS7, LGR5, MCUB, MARK4, DOK5, EHMT1, CHCT1, ZC4H2, SET, RIMS3, FRK, YWHAZP7, RPL17P12, AGPAT1, TNFRSF10A, SOCS5P1, CAP2, B3GLCT, TMEM97, WHR1,
MMP9, INHBC, SLC16A8, HTRA1, MAP2K1, GALR1, MXI1, PABPC1P2, TPMTP4, RPL21P106, LOC654841, MIR3941, NAA30, KLF12, NOTCH4, EXOC3L2, MIR9-2HG, SRPK2, CYB5A, LOC101928694, MSH5, RNF5, ANKRD45, RPL24P2, SOD2,
CD34, SYN3, MCHR2, RPS15P6, PTP4A1P4, TRPM3, ATPSCKMT, ASPM, ANTXR1, IL15, CNKSR2, C1orf53, DSTNP5, MTA1, CFHR5, LOC401281, LINC01206, MAP3K19, EPB41L4A-AS2, E2F7, EHMT2, FKBPL, FAM204BP, NIPSNAP2, QTRT1P1,
AIP, NECTIN2, CAPN7
